nuclear fragmentation involved in apoptotic nuclear change
Mus musculus, Gene Ontology annotations

The breakdown of the nucleus into small membrane-bounded compartments, or blebs, each of which contain compacted DNA.

Identifier: GO:0030264
Synonyms: apoptotic nuclear fragmentation; nucleus fragmentation
Parent terms: is a nuclear membrane organization; part of apoptotic nuclear changes
Aspect: biological process
Evidence codes: ISO sequence orthology; ISS sequence or structural similarity

Genes annotated directly (1):
- Gper1 (G protein-coupled estrogen receptor 1): involved in, ISS; ISO
